# kynurenine metabolic process

Organism: Homo sapiens
Source: Harmonizome dataset GO Biological Process Annotations 2015
Set type: biological process

The chemical reactions and pathways involving kynurenine, the amino acid 3-(2-aminobenzoyl)-alanine. (Gene Ontology, GO_0070189)

Genes (10):
AADAT, AFMID, GOT2, IDO1, IDO2, KMO, KYAT1, KYAT3, KYNU, TDO2

Link: http://amigo.geneontology.org/amigo/term/GO:0070189
